# GSK3A (glycogen synthase kinase 3 alpha)

Organism: Homo sapiens
Source: KEA3, GTEx.coexp library
Content: genes co-expressed with the kinase across GTEx samples

Co-expressed genes (300):
NOS1AP, FAM171A2, SNPH, NSF, SEPTIN3, KIAA1549L, RASGEF1A, ELFN2, TESPA1, GRIA3, TSPYL1, SCN2B, OTUB1, SNN, ATCAY, FRMPD4, CELF4, STOML1, APBA1, MAP2K4, CELF5, CASKIN1, LAGE3, AMIGO1, DDA1,
FAIM2, KCNH3, GNG3, KCNJ9, SV2A, RNF187, TRPM2, TUSC2, CLEC2L, MATK, ATP6V0C, FBLL1, PDXP, C11orf87, IQSEC2, ADD2, BRSK1, NRGN, SCAMP5, KCNK4, ATP6V1B2, JPH4, FAM120A2P, C1orf216, C2CD2L,
TAGLN3, TPRG1L, SIRPA, MAGEE1, REPS2, WBP2, SERP2, PDZD4, CACNG7, CAMK2A, NAGPA, SYT3, TMEM132D, NELL2, KATNB1, LINGO1, LIMK1, RAB6B, CAMTA2, APC2, ACTL6B, PRKCZ, STMN3, OPRL1, YWHAH,
DNM1, BSN, SYNGR3, DLGAP3, CAMK2N1, NUDCD3, CAMKK1, CDK5R1, LINC01963, SLC6A17, ADGRB1, CDKN2D, TUBB2A, TTBK1, CLIP3, BRINP2, OLFM1, TOLLIP, ATP2B3, NABP2, VAMP2, SNCB, STX1A, CTNNA2, UBE2M,
MOAP1, PELI3, GRIN2A, TECPR2, SYN2, ATP6V1E1, RPH3A, RGS7, GAP43, DMTN, KCNIP4, PANX2, KCNV1, SVOP, SGTB, PHF24, LRFN1, PGBD5, BMERB1, LMTK3, TPPP, SEPTIN5, JPH3, IP6K1, FAM131A,
PACSIN1, FSD1, NEURL1, SYP, FAM163B, BABAM1, RUNDC3A, FXYD7, DNAJC5, CEND1, GDI1, MYT1L, SYN1, NRG3, PPP1R3F, RNFT2, KIF5A, GPRIN1, TFPT, MAPK8IP2, GDAP1L1, PPP3R1, MAP3K10, ADGRB2, RIMS3,
UBL7, FKBP1B, MAPRE3, FSTL4, MAP1A, PRKAR1B, BTBD9, TMEM271, CCM2, PIN1, PPP1R9B, CCK, ZDHHC22, CALM1, HPCAL4, RIMKLA, DENND1A, AAK1, TBKBP1, EIF4E1B, RAB3A, PNMA3, MYPOP, KIF1A, CABP1,
ATXN7L3, CTXN2, LRRC4, MLF2, DPF1, KIF1B, KBTBD11, SERGEF, TMEM59L, CSMD1, CALM3, DLGAP2, FBXL15, NCS1, PRRT1, VPS26B, KCNAB2, KIF3C, ASTN1, RTN1, CHRNB2, MON1A, SLC17A7, BRINP1, DBNDD1,
CA11, RAB39B, MAST3, SNAI3-AS1, ACSL6, OLFM3, ADGRA1, LYSMD2, ACOT8, RIMS4, DEAF1, PNMA8B, ZNF365, TERF2, FBXL19, CPLX1, MGAT5B, LRRC4B, AGAP2, SNCA, TTC9B, CCDC184, ITPKA, CIDECP1, PRRT3,
ATP6V0A1, RNF157, RELL2, ABHD8, STK32C, GABRG2, CYFIP2, RTN3, ATP6V1F, CDK5R2, RNF175, UNC5A, ZER1, DLG2, REEP2, NPM2, LASP1NB, CAMK1D, CHN1, LRFN2, SPATA2, HSD11B1L, C2orf80, KIAA0319, SNX27,
FAM234B, CACNG3, FBXO41, MLLT11, NYAP1, KIF21B, DGKZ, DLG4, COL26A1, GABBR2, NGRN, NT5M, EVI5L, HECW1, NANOS3, DAGLA, NAPB, CDK5, RNF208, SNTG1, SNX32, SYNJ1, TMEM183A, PI4KA, CDIP1,
SULT4A1, MAP7D2, ACOT7, NAP1L2, R3HDM1, FAM217B, WSB2, ATP6V1H, GRIN1, MIR124-2HG, APBA2, PIGX, PITHD1, ADAP1, FOXG1, KCNQ2, IQSEC1, FDX2, DLGAP1, LANCL2, TMEM121B, BASP1, PAK1, SLC4A10, MAPT
